# protein-containing complex stabilizing activity

Organism: Homo sapiens
Source: Gene Ontology annotations
Aspect: molecular function
Evidence codes: IBA biological aspect of ancestor; IDA direct assay; IMP mutant phenotype; ISS sequence or structural similarity

A molecular function that involves direct binding to one of the subunits of a protein-containing complex, thus preventing an interaction with a factor that would promote dissociation of the complex.

Genes annotated directly (6):
- AKAP8 (A-kinase anchoring protein 8): enables, IDA (part of ovarian follicle development; occurs in granulosa cell; occurs in nucleus; has input PRKACA; directly positively regulates cAMP-dependent protein kinase activity) PMID:29397057
- ATPAF1 (ATP synthase mitochondrial F1 complex assembly factor 1): enables, ISS; IBA
- GNB5 (G protein subunit beta 5): enables, ISS (part of photoresponse recovery; occurs in retinal rod cell; occurs in rod photoreceptor disc membrane; has input RGS9; directly positively regulates GTPase activator activity); ISS (part of photoresponse recovery; occurs in retinal cone cell; occurs in cone photoreceptor disc membrane; has input RGS9; directly positively regulates GTPase activator activity)
- RGS9BP (regulator of G protein signaling 9 binding protein): enables, ISS (part of protein localization to plasma membrane; occurs in retinal rod cell; occurs in rod photoreceptor disc membrane; has input GNB5; has input RGS9); ISS (part of protein localization to plasma membrane; has input GNB5; has input RGS9; directly positively regulates GTPase activator activity)
- TELO2 (telomere maintenance 2): enables, IMP PMID:24657168
- TTI1 (TELO2 interacting protein 1): enables, IMP PMID:24657168

Further genes annotated to more specific terms (5):
LIMA1, MAP2, MAP4, MAP7D2, MAPT

Identifier: GO:0140777
Parent terms: is a molecular_function
Child terms with annotated genes: microtubule stabilizing activity (5)
